PC(18:0/14:1(9Z))
Homo sapiens, Harmonizome dataset HMDB Metabolites of Enzymes

Link: http://www.hmdb.ca/metabolites/HMDB08032
Set type: metabolite
Association: protein-metabolite associations by manual literature curation
Measurement: association by literature curation

Genes (77):
- ABCB4 (ATP binding cassette subfamily B member 4)
- APOA5 (apolipoprotein A5)
- ARFGAP1 (ARF GTPase activating protein 1)
- ATP10A (ATPase phospholipid transporting 10A (putative))
- ATP10B (ATPase phospholipid transporting 10B (putative))
- ATP10D (ATPase phospholipid transporting 10D (putative))
- ATP11A (ATPase phospholipid transporting 11A)
- ATP11B (ATPase phospholipid transporting 11B (putative))
- ATP11C (ATPase phospholipid transporting 11C (ATP11C blood group))
- ATP8A1 (ATPase phospholipid transporting 8A1)
- ATP8A2 (ATPase phospholipid transporting 8A2)
- ATP8B1 (ATPase phospholipid transporting 8B1)
- ATP8B2 (ATPase phospholipid transporting 8B2)
- ATP8B3 (ATPase phospholipid transporting 8B3)
- ATP8B4 (ATPase phospholipid transporting 8B4 (putative))
- ATP9A (ATPase phospholipid transporting 9A)
- BDH1 (3-hydroxybutyrate dehydrogenase 1)
- CEPT1 (choline/ethanolamine phosphotransferase 1)
- CHKA (choline kinase alpha)
- CHPT1 (choline phosphotransferase 1)
- CLC (Charcot-Leyden crystal galectin)
- LCAT (lecithin-cholesterol acyltransferase)
- LPCAT1 (lysophosphatidylcholine acyltransferase 1)
- LPCAT2 (lysophosphatidylcholine acyltransferase 2)
- LPCAT3 (lysophosphatidylcholine acyltransferase 3)
- LRAT (lecithin retinol acyltransferase)
- LYPLA1 (lysophospholipase 1)
- LYPLA2 (lysophospholipase 2)
- MOGAT2 (monoacylglycerol O-acyltransferase 2)
- PCTP (phosphatidylcholine transfer protein)
- PCYT1A (phosphate cytidylyltransferase 1A, choline)
- PCYT1B (phosphate cytidylyltransferase 1B, choline)
- PEBP1 (phosphatidylethanolamine binding protein 1)
- PEBP4 (phosphatidylethanolamine binding protein 4)
- PEMT (phosphatidylethanolamine N-methyltransferase)
- PITPNA (phosphatidylinositol transfer protein alpha)
- PITPNB (phosphatidylinositol transfer protein beta)
- PITPNM1 (phosphatidylinositol transfer protein membrane associated 1)
- PITPNM2 (phosphatidylinositol transfer protein membrane associated 2)
- PITPNM3 (PITPNM family member 3)
- PLA2G10 (phospholipase A2 group X)
- PLA2G12A (phospholipase A2 group XIIA)
- PLA2G12B (phospholipase A2 group XIIB)
- PLA2G15 (phospholipase A2 group XV)
- PLA2G1B (phospholipase A2 group IB)
- PLA2G2A (phospholipase A2 group IIA)
- PLA2G2C (phospholipase A2 group IIC)
- PLA2G2D (phospholipase A2 group IID)
- PLA2G2E (phospholipase A2 group IIE)
- PLA2G2F (phospholipase A2 group IIF)
- PLA2G3 (phospholipase A2 group III)
- PLA2G4A (phospholipase A2 group IVA)
- PLA2G4B (phospholipase A2 group IVB)
- PLA2G4C (phospholipase A2 group IVC)
- PLA2G4D (phospholipase A2 group IVD)
- PLA2G4E (phospholipase A2 group IVE)
- PLA2G4F (phospholipase A2 group IVF)
- PLA2G5 (phospholipase A2 group V)
- PLA2G6 (phospholipase A2 group VI)
- PLB1 (phospholipase B1)
- PLCD3 (phospholipase C delta 3)
- PLD1 (phospholipase D1)
- PLD2 (phospholipase D2)
- PLD3 (phospholipase D family member 3)
- PLD4 (phospholipase D family member 4)
- PLD6 (phospholipase D family member 6)
- PLSCR1 (phospholipid scramblase 1)
- PLSCR2 (phospholipid scramblase 2)
- PLSCR3 (phospholipid scramblase 3)
- PLSCR4 (phospholipid scramblase 4)
- PLSCR5 (phospholipid scramblase family member 5)
- PLTP (phospholipid transfer protein)
- PNPLA6 (patatin like domain 6, lysophospholipase)
- PTDSS1 (phosphatidylserine synthase 1)
- SCGB1A1 (secretoglobin family 1A member 1)
- SGMS1 (sphingomyelin synthase 1)
- SGMS2 (sphingomyelin synthase 2)
